Organism: Mus musculus
Source: miEAA, miRWalk GO mature

microRNAs (5):
mmu-miR-136-5p, mmu-miR-15a-5p, mmu-miR-190a-5p, mmu-miR-340-5p, mmu-miR-34b-5p

microRNA set: GO0006824 cobalt ion transport
